Organism: Xenopus tropicalis
Source: Gene Ontology annotations
Aspect: biological process
Evidence codes: IBA biological aspect of ancestor; ISS sequence or structural similarity

Genes annotated directly (2):
- llph (LLPH): acts upstream of or within, ISS | involved in, IBA
- tmem108 (transmembrane protein 108): involved in, IBA

GO term: dendrite extension
Long distance growth of a single dendrite involved in cellular development.
Identifier: GO:0097484
Parent terms: is a neuron projection extension
